Transcription factor: RXRB (retinoid X receptor beta)
Species: Homo sapiens
Database: ChEA3 tissue library, ovary
Content: genes co-expressed with the factor in samples of this tissue

Co-expressed genes (300):
UNC45A, TCEA1P4, RP3-509I19.1, MARK2P13, PEX5, RP11-286B5.1, RP11-360K13.2, HMGB1P1, CTD-2228K2.1, HMGB3P4, RP11-728L1.1, TRIM31, FNTAP1, RP11-618I10.2, TMIGD2, TEX13A, RP3-476K8.4, PRPF38AP2, RP11-66N5.2, CCL17, ESRRAP1, EIF4A2P1, RP11-629O19.1, RP11-621H8.2, MS4A6E,
NFYAP1, MED28P7, KRTAP5-11, HNRNPUP1, CRYZP2, RP11-795F19.5, IQSEC2, CTD-3107M8.1, RP3-407E4.4, AC002075.3, ZSCAN26, AC092641.2, SLC47A1P1, AC016561.1, RP11-589F4.2, ATXN2L, NRBF2P4, IQCF2, RP11-1134I14.2, KRTAP5-1, EEF1DP7, ACOT1, SDR42E1, RP11-583F2.1, RP11-792A8.1,
LIAS, USP30, RP11-214K3.5, ENPP7P8, RP11-254B13.4, MRRFP1, HTR7P1, WDR27, RP11-337A23.5, HNRNPA1P17, TBCAP1, AC006033.22, OR7E163P, OSTCP5, MTND4P14, MTCO3P21, RP11-536P16.5, AC068522.4, HRC, NENFP1, AC005102.1, LRP8, RP11-47F1.1, ATOH1, RP11-351I21.6,
GTF2IP8, RAB40AL, OSTCP6, FARP2, HNRNPKP5, HMGB1P10, HSF4, CNPY3, HEPACAM2, STX6, RP11-219A15.1, DDX39B, TRIM60P19, RP11-266L9.6, COQ10A, UCN, RP3-406A7.5, RP11-723O4.6, PRLHR, SLC17A8, RP11-123K3.4, CALM2P3, RP11-266L9.3, ASXL1, VWC2,
ZNF80, PRIM1, CKAP2P1, CH17-39B16.5, KRT8P43, ACAD8, TM9SF4, RP11-690G19.4, AL590762.6, ATP8A2P3, ACTN4P1, KRT17P4, ALDH3A1, CDRT15P5, GPKOW, PFN1P8, RPS10P2, C2orf42, BAG6, RANBP1, B3GNT6, GPR78, TRERF1, EIF2B5, NUDT16L1,
ZNF329, RP5-1028K7.3, LUZP2, CLDN14, LLNLR-271C9.1, PLCD4, MAP7, OR51V1, PRPF19, RP11-401E9.3, ZACN, RP11-74K11.1, FLOT1, RGL2, IAPP, TBC1D3JP, OIP5, CLSTN3, LEMD2, RPS7P7, ANK1, POM121L8P, RITA1, ANGPTL8, CDH24,
MTCH1, ACP6, NPLOC4, TRIM15, DPY19L1P1, GAPDHP32, PRKAR1AP1, MGAT5B, SUCLA2P1, SOX30, RFNG, TBC1D10B, CCNB2, NUMBL, KRT8P10, ZG16, CABYR, INPPL1, KRI1, LEF1, MED15P8, RP11-566K19.5, CTB-152G17.5, AL008723.1, MED15P5,
KRTAP6-3, PRSS55, TLCD1, NOS2P2, GTF2IP14, TMEM234, KCTD18, EPS15P1, HLA-K, DYDC2, ZBTB9, TRPM4, CAD, THSD7A, TSKS, FIMP1, ZNF157, CIBAR1P2, OR52E7P, VENTXP7, HPCA, DNAJC14, PCDHB15, RP11-510I21.1, PRRC2A,
SNX18P4, OR5P2, TMPRSS11BNL, EEF1A1P33, PRPF19P1, EXOC7, TOP3A, EXOC3L2, MAGEC1, GNG3, EIF4BP2, UBE2O, BAIAP3, RP11-88E18.1, TRIP10, UGT1A3, RNF222, RP11-192M23.1, AP3B2, UBE2Q2P2, FGF22, SKIC2, POM121L4P, ELOA, PLEKHG6,
POLG, IGFBPL1, CDK5RAP3, B3GNT9, ODAPH, TP53AIP1, SEC14L2, AC007679.4, RP11-358L22.2, NFE2L3P1, MTA2, GNL1, KCNG1, RASAL1, CLK2P1, VCX, PFDN6, SMG6, ZNF2, PLEKHA8P1, OLFML2B, ZNF212, ZSCAN12, ENKD1, RNF40,
PGDP1, RP11-274B21.2, HASPIN, KRTAP5-2, GDNF, TRIM27, CERS4, AC016549.1, HSF1, USP8P1, ADGRD2, RP11-317B17.4, IFT27, MRPS18B, STK36, RP11-793I11.1, QSOX2, CPLX3, RAPSN, CDK4, ZKSCAN8, ESX1, CD200R1L, NXPH4, KRT8P17,
GALNT16, ATF6B, FRS3, CMTR1, ZNF230, PRPSAP2, MED20, IP6K1, RP3-522J7.5, NFKBIL1, TMEM86A, FTH1P12, HIP1R, ACTMAP, RP1-101G11.2, YBX2, PDAP1, TMEM203, PCDHGA5, RP11-498M14.1, MTCO1P24, ZNF45, GNGT1, WRNIP1, NRM
